# positive regulation of MAP kinase activity (GO:0043406)

Organism: Homo sapiens
Source: miEAA, GO Annotations indirect mature

microRNAs (823):
hsa-miR-942-5p hsa-miR-1307-3p hsa-miR-708-3p hsa-miR-302d-5p hsa-miR-126-5p hsa-miR-33a-3p hsa-miR-708-5p hsa-miR-486-5p hsa-miR-369-3p hsa-miR-424-5p hsa-miR-4698 hsa-miR-5590-3p hsa-miR-1226-3p hsa-miR-514a-3p hsa-miR-4724-5p hsa-miR-4645-3p hsa-miR-3675-3p hsa-miR-1224-3p hsa-miR-221-3p hsa-miR-6730-3p hsa-miR-4490 hsa-miR-6756-5p hsa-miR-6739-5p hsa-miR-203a-3p hsa-miR-4748
hsa-miR-532-5p hsa-miR-7109-5p hsa-miR-3658 hsa-miR-1909-3p hsa-miR-6127 hsa-miR-6733-3p hsa-miR-573 hsa-miR-423-3p hsa-miR-1288-5p hsa-miR-140-5p hsa-miR-548ap-3p hsa-miR-223-3p hsa-miR-25-3p hsa-miR-4726-5p hsa-miR-561-5p hsa-miR-4735-5p hsa-miR-377-5p hsa-miR-101-3p hsa-miR-507 hsa-miR-6895-5p hsa-miR-1199-3p hsa-miR-627-3p hsa-miR-670-5p hsa-miR-127-3p hsa-miR-576-5p
hsa-miR-4716-3p hsa-miR-150-5p hsa-miR-204-5p hsa-miR-8062 hsa-miR-633 hsa-miR-149-3p hsa-miR-4774-5p hsa-miR-5007-3p hsa-miR-6855-3p hsa-miR-1193 hsa-miR-1260a hsa-miR-199a-5p hsa-miR-605-5p hsa-miR-301b-3p hsa-miR-3680-3p hsa-miR-6807-5p hsa-miR-30c-5p hsa-miR-4637 hsa-miR-517-5p hsa-miR-4775 hsa-miR-3665 hsa-miR-6072 hsa-miR-6751-5p hsa-miR-4790-5p hsa-miR-548c-3p
hsa-miR-532-3p hsa-miR-4747-5p hsa-miR-4649-3p hsa-miR-7157-5p hsa-miR-7159-3p hsa-miR-142-5p hsa-miR-3173-3p hsa-miR-376a-3p hsa-miR-329-3p hsa-miR-452-5p hsa-miR-122-5p hsa-miR-211-5p hsa-miR-4263 hsa-miR-5681a hsa-miR-1910-3p hsa-miR-6513-3p hsa-miR-340-3p hsa-miR-9-5p hsa-miR-3127-5p hsa-miR-187-3p hsa-miR-6865-3p hsa-miR-6836-5p hsa-miR-7158-3p hsa-miR-519e-3p hsa-miR-3924
hsa-miR-598-5p hsa-miR-718 hsa-miR-558 hsa-miR-548a-3p hsa-miR-4671-3p hsa-miR-876-3p hsa-miR-17-5p hsa-miR-196a-3p hsa-miR-545-3p hsa-miR-374a-5p hsa-miR-374b-3p hsa-miR-6754-5p hsa-miR-199a-3p hsa-miR-6769b-5p hsa-miR-6766-5p hsa-miR-6504-3p hsa-miR-222-5p hsa-miR-153-5p hsa-let-7f-5p hsa-miR-6079 hsa-miR-520a-5p hsa-miR-490-3p hsa-miR-5003-5p hsa-miR-195-3p hsa-miR-1976
hsa-miR-1249-5p hsa-miR-4706 hsa-miR-4742-3p hsa-miR-6844 hsa-miR-199b-3p hsa-miR-297 hsa-miR-4418 hsa-miR-484 hsa-miR-508-3p hsa-miR-4284 hsa-miR-378a-3p hsa-miR-4799-5p hsa-miR-8060 hsa-miR-6069 hsa-miR-6838-5p hsa-miR-345-5p hsa-miR-548as-3p hsa-miR-1293 hsa-miR-181c-5p hsa-miR-6088 hsa-miR-4473 hsa-miR-887-5p hsa-miR-6853-3p hsa-miR-3606-3p hsa-miR-6748-5p
hsa-miR-6819-3p hsa-miR-6769a-5p hsa-miR-4666a-5p hsa-miR-6730-5p hsa-miR-4282 hsa-miR-92a-3p hsa-miR-4520-5p hsa-miR-18a-3p hsa-miR-18a-5p hsa-miR-6867-5p hsa-miR-6129 hsa-miR-6891-5p hsa-miR-4694-3p hsa-miR-1228-3p hsa-miR-383-5p hsa-miR-4455 hsa-miR-548az-3p hsa-miR-4279 hsa-miR-6832-5p hsa-miR-485-5p hsa-miR-6825-5p hsa-miR-132-3p hsa-miR-181c-3p hsa-miR-5688 hsa-miR-363-3p
hsa-miR-665 hsa-miR-625-5p hsa-miR-548ae-3p hsa-miR-211-3p hsa-miR-520b-3p hsa-let-7i-5p hsa-miR-5196-5p hsa-miR-4749-5p hsa-miR-135b-5p hsa-miR-6871-3p hsa-miR-4756-5p hsa-miR-6763-5p hsa-miR-3153 hsa-miR-1305 hsa-miR-4302 hsa-miR-3182 hsa-miR-543 hsa-miR-548at-5p hsa-miR-4524b-5p hsa-miR-144-3p hsa-miR-6728-3p hsa-miR-6074 hsa-miR-326 hsa-miR-20a-5p hsa-miR-4659a-3p
hsa-miR-8085 hsa-miR-1277-5p hsa-miR-6770-3p hsa-miR-8063 hsa-miR-6740-3p hsa-miR-4510 hsa-miR-5692c hsa-miR-29c-3p hsa-miR-16-5p hsa-miR-6741-3p hsa-miR-4723-5p hsa-miR-454-3p hsa-miR-193a-5p hsa-miR-940 hsa-miR-498-5p hsa-miR-302c-5p hsa-miR-3149 hsa-miR-4668-3p hsa-miR-579-3p hsa-miR-646 hsa-miR-30d-5p hsa-miR-4653-5p hsa-miR-636 hsa-miR-1260b hsa-miR-4679
hsa-miR-548aq-3p hsa-miR-3913-5p hsa-miR-5585-3p hsa-miR-3160-3p hsa-miR-3064-3p hsa-miR-4310 hsa-miR-1245a hsa-miR-222-3p hsa-miR-1304-3p hsa-miR-106b-5p hsa-miR-200a-3p hsa-miR-5697 hsa-miR-4770 hsa-miR-6739-3p hsa-miR-199b-5p hsa-miR-3663-3p hsa-miR-670-3p hsa-miR-1287-5p hsa-miR-133a-3p hsa-miR-1268a hsa-miR-4327 hsa-miR-6870-3p hsa-miR-4710 hsa-miR-192-5p hsa-miR-663a
hsa-miR-1913 hsa-miR-103a-2-5p hsa-miR-4306 hsa-miR-5695 hsa-miR-1298-5p hsa-miR-3193 hsa-miR-375-3p hsa-miR-3941 hsa-miR-506-5p hsa-miR-4497 hsa-miR-568 hsa-miR-4276 hsa-miR-3150a-3p hsa-miR-6759-5p hsa-miR-3646 hsa-miR-4695-3p hsa-miR-4487 hsa-miR-3606-5p hsa-miR-4677-3p hsa-miR-302b-3p hsa-miR-6758-5p hsa-miR-5193 hsa-miR-4524a-5p hsa-miR-589-3p hsa-miR-3916
hsa-miR-205-3p hsa-miR-4257 hsa-miR-1225-3p hsa-miR-603 hsa-miR-495-3p hsa-miR-660-3p hsa-miR-6831-5p hsa-miR-6795-5p hsa-miR-6884-5p hsa-miR-126-3p hsa-miR-145-5p hsa-miR-497-5p hsa-miR-548f-3p hsa-miR-520g-3p hsa-miR-6132 hsa-miR-302d-3p hsa-miR-4632-3p hsa-miR-593-3p hsa-miR-22-3p hsa-miR-6817-5p hsa-miR-3126-5p hsa-miR-3689b-5p hsa-miR-4517 hsa-miR-7109-3p hsa-miR-559
hsa-miR-6873-3p hsa-miR-6808-5p hsa-miR-3122 hsa-miR-4270 hsa-miR-335-5p hsa-miR-3935 hsa-miR-887-3p hsa-miR-7-5p hsa-miR-4769-3p hsa-miR-370-5p hsa-miR-3679-3p hsa-miR-548x-3p hsa-miR-4467 hsa-miR-32-5p hsa-miR-30b-5p hsa-miR-6894-5p hsa-miR-4458 hsa-miR-296-5p hsa-miR-367-3p hsa-miR-30a-3p hsa-miR-429 hsa-miR-6803-5p hsa-miR-513c-3p hsa-miR-3188 hsa-miR-3135b
hsa-miR-3133 hsa-miR-196b-5p hsa-miR-586 hsa-miR-3689a-5p hsa-miR-299-3p hsa-miR-450b-5p hsa-miR-892c-5p hsa-miR-371a-3p hsa-miR-577 hsa-miR-33b-5p hsa-miR-548t-3p hsa-miR-942-3p hsa-miR-3689f hsa-miR-6778-3p hsa-miR-23a-3p hsa-miR-20b-5p hsa-miR-450a-1-3p hsa-miR-5683 hsa-miR-505-3p hsa-miR-142-3p hsa-miR-5000-3p hsa-miR-511-3p hsa-miR-4258 hsa-miR-185-5p hsa-miR-1185-2-3p
hsa-miR-328-3p hsa-miR-6757-5p hsa-miR-936 hsa-miR-1205 hsa-miR-1233-3p hsa-miR-224-5p hsa-miR-4739 hsa-miR-6857-5p hsa-miR-548at-3p hsa-miR-193b-3p hsa-miR-152-5p hsa-miR-3180-5p hsa-miR-4445-5p hsa-miR-4326 hsa-miR-548j-3p hsa-miR-4441 hsa-miR-4483 hsa-miR-6818-5p hsa-miR-4695-5p hsa-miR-5580-3p hsa-miR-130b-3p hsa-miR-6890-3p hsa-miR-1180-5p hsa-miR-6786-5p hsa-miR-5692a
hsa-miR-548aa hsa-miR-548ar-3p hsa-miR-3691-3p hsa-miR-3175 hsa-miR-6077 hsa-miR-3921 hsa-miR-6781-5p hsa-miR-615-3p hsa-miR-519c-3p hsa-miR-4655-5p hsa-miR-1468-3p hsa-miR-6885-5p hsa-miR-335-3p hsa-miR-1266-3p hsa-miR-514b-3p hsa-miR-5001-3p hsa-miR-143-3p hsa-miR-7845-5p hsa-miR-135a-5p hsa-miR-515-3p hsa-miR-5010-5p hsa-miR-93-3p hsa-miR-3689d hsa-miR-6745 hsa-miR-6734-3p
hsa-miR-141-5p hsa-miR-6760-5p hsa-miR-302b-5p hsa-miR-3191-5p hsa-miR-1268b hsa-miR-626 hsa-miR-137-3p hsa-miR-363-5p hsa-miR-5589-3p hsa-miR-6499-3p hsa-miR-4680-3p hsa-miR-4439 hsa-miR-33a-5p hsa-miR-7-2-3p hsa-miR-6814-5p hsa-miR-888-3p hsa-miR-2116-5p hsa-miR-519d-3p hsa-miR-6515-5p hsa-miR-190a-3p hsa-miR-943 hsa-miR-34c-5p hsa-miR-4504 hsa-miR-92a-2-5p hsa-miR-198
hsa-miR-4536-5p hsa-miR-376c-3p hsa-miR-7111-5p hsa-miR-100-5p hsa-miR-410-3p hsa-miR-599 hsa-miR-19a-5p hsa-miR-6880-5p hsa-miR-4533 hsa-miR-650 hsa-miR-5694 hsa-miR-513a-3p hsa-miR-509-3-5p hsa-miR-675-3p hsa-miR-485-3p hsa-miR-3163 hsa-miR-4659b-3p hsa-miR-648 hsa-miR-2467-3p hsa-miR-488-3p hsa-miR-5583-3p hsa-miR-4773 hsa-miR-3529-3p hsa-miR-217-5p hsa-miR-301a-3p
hsa-miR-8485 hsa-miR-519b-3p hsa-miR-4668-5p hsa-miR-4772-3p hsa-miR-195-5p hsa-miR-4640-5p hsa-miR-7156-5p hsa-miR-1252-3p hsa-miR-3179 hsa-miR-146b-5p hsa-miR-139-5p hsa-miR-4643 hsa-miR-125b-5p hsa-miR-3609 hsa-miR-3689e hsa-miR-4789-3p hsa-miR-4776-3p hsa-miR-7977 hsa-miR-574-3p hsa-miR-26b-5p hsa-miR-152-3p hsa-miR-5011-5p hsa-miR-148b-3p hsa-miR-3662 hsa-miR-3202
hsa-miR-4450 hsa-miR-526b-5p hsa-miR-6133 hsa-miR-525-5p hsa-miR-3148 hsa-miR-15b-5p hsa-miR-34b-3p hsa-miR-1279 hsa-miR-182-5p hsa-miR-3686 hsa-miR-6736-5p hsa-miR-361-5p hsa-miR-28-5p hsa-miR-4778-3p hsa-miR-6893-5p hsa-miR-4537 hsa-miR-4670-3p hsa-miR-6845-3p hsa-miR-607 hsa-miR-149-5p hsa-miR-939-5p hsa-miR-4525 hsa-miR-5187-3p hsa-miR-200c-3p hsa-miR-600
hsa-miR-6885-3p hsa-miR-519a-3p hsa-miR-8079 hsa-miR-218-5p hsa-miR-125a-3p hsa-miR-214-3p hsa-miR-4684-5p hsa-miR-557 hsa-miR-765 hsa-miR-4726-3p hsa-miR-384 hsa-miR-21-5p hsa-miR-4291 hsa-miR-22-5p hsa-miR-30d-3p hsa-miR-634 hsa-miR-3150b-3p hsa-miR-4768-3p hsa-miR-549a-3p hsa-miR-5684 hsa-miR-548d-3p hsa-miR-451b hsa-miR-181d-5p hsa-miR-30e-5p hsa-miR-548p
hsa-miR-1206 hsa-miR-374b-5p hsa-miR-101-5p hsa-let-7a-5p hsa-miR-5003-3p hsa-let-7e-5p hsa-let-7d-5p hsa-miR-19a-3p hsa-miR-6876-3p hsa-miR-7108-3p hsa-miR-6765-5p hsa-miR-1276 hsa-miR-5682 hsa-miR-133a-5p hsa-miR-6130 hsa-miR-4789-5p hsa-miR-1908-3p hsa-miR-582-3p hsa-miR-6835-3p hsa-miR-4305 hsa-miR-6722-3p hsa-miR-5192 hsa-miR-4436a hsa-let-7b-5p hsa-miR-26b-3p
hsa-miR-6766-3p hsa-miR-548aj-3p hsa-miR-147a hsa-miR-6875-5p hsa-miR-6891-3p hsa-miR-3140-3p hsa-miR-422a hsa-let-7c-5p hsa-miR-4451 hsa-miR-6834-3p hsa-miR-561-3p hsa-miR-6889-5p hsa-miR-1321 hsa-miR-877-3p hsa-miR-4273 hsa-miR-2861 hsa-miR-6733-5p hsa-miR-520h hsa-miR-1912-3p hsa-miR-380-3p hsa-miR-6817-3p hsa-miR-7844-5p hsa-miR-664b-3p hsa-miR-1281 hsa-miR-219a-5p
hsa-miR-24-3p hsa-miR-875-5p hsa-miR-4665-5p hsa-miR-155-3p hsa-miR-301b-5p hsa-miR-301a-5p hsa-miR-3121-3p hsa-miR-1827 hsa-miR-562 hsa-miR-4528 hsa-miR-26a-5p hsa-miR-4677-5p hsa-miR-6809-3p hsa-miR-379-5p hsa-miR-6793-5p hsa-miR-520e-3p hsa-miR-7110-3p hsa-miR-34a-5p hsa-miR-376b-3p hsa-miR-330-3p hsa-miR-5698 hsa-miR-134-5p hsa-miR-6513-5p hsa-miR-664a-3p hsa-miR-1539
hsa-miR-6887-5p hsa-miR-3666 hsa-miR-6857-3p hsa-miR-4768-5p hsa-miR-29a-3p hsa-miR-3619-5p hsa-miR-181b-2-3p hsa-miR-155-5p hsa-miR-186-5p hsa-miR-138-5p hsa-miR-767-5p hsa-miR-761 hsa-miR-95-5p hsa-miR-103a-3p hsa-miR-7114-3p hsa-miR-4638-5p hsa-miR-1297 hsa-miR-331-3p hsa-miR-4753-3p hsa-miR-6877-3p hsa-miR-6859-5p hsa-miR-6516-5p hsa-miR-411-3p hsa-miR-218-2-3p hsa-miR-3161
hsa-miR-98-5p hsa-miR-526b-3p hsa-miR-1296-5p hsa-miR-486-3p hsa-miR-759 hsa-miR-92b-3p hsa-miR-488-5p hsa-miR-7155-3p hsa-miR-6516-3p hsa-miR-133b hsa-miR-630 hsa-miR-4727-5p hsa-miR-379-3p hsa-miR-323b-5p hsa-miR-146a-3p hsa-miR-552-3p hsa-miR-16-1-3p hsa-miR-7854-3p hsa-miR-192-3p hsa-miR-1262 hsa-miR-8084 hsa-miR-657 hsa-miR-130b-5p hsa-miR-27b-3p hsa-miR-33b-3p
hsa-miR-582-5p hsa-miR-6791-5p hsa-miR-2278 hsa-miR-6731-5p hsa-miR-5696 hsa-miR-130a-3p hsa-miR-3671 hsa-miR-10a-5p hsa-miR-6870-5p hsa-miR-29b-3p hsa-miR-590-5p hsa-miR-3125 hsa-miR-4784 hsa-miR-425-5p hsa-miR-202-3p hsa-miR-181a-5p hsa-miR-4701-3p hsa-miR-1295b-5p hsa-miR-7154-5p hsa-miR-181b-5p hsa-miR-766-5p hsa-miR-1343-5p hsa-miR-504-5p hsa-miR-6777-5p hsa-miR-6086
hsa-miR-1284 hsa-miR-3667-3p hsa-miR-320b hsa-miR-524-5p hsa-miR-3129-5p hsa-miR-548am-3p hsa-miR-374a-3p hsa-miR-487b-3p hsa-miR-125a-5p hsa-miR-19b-2-5p hsa-miR-4790-3p hsa-miR-320c hsa-miR-4292 hsa-miR-30a-5p hsa-miR-921 hsa-miR-320a-3p hsa-miR-223-5p hsa-miR-215-3p hsa-miR-4782-3p hsa-miR-6833-3p hsa-miR-7847-3p hsa-miR-4506 hsa-miR-184 hsa-miR-3622b-5p hsa-let-7g-5p
hsa-miR-509-3p hsa-miR-1-3p hsa-miR-4715-3p hsa-miR-4795-5p hsa-miR-4464 hsa-miR-4433a-3p hsa-miR-2467-5p hsa-miR-6840-3p hsa-miR-4719 hsa-miR-935 hsa-miR-548ah-3p hsa-miR-328-5p hsa-miR-6851-5p hsa-miR-499a-3p hsa-miR-302a-5p hsa-miR-3975 hsa-miR-4729 hsa-miR-186-3p hsa-miR-5692b hsa-miR-4500 hsa-miR-433-3p hsa-miR-4495 hsa-miR-3116 hsa-miR-193a-3p hsa-miR-122b-5p
hsa-miR-548e-3p hsa-miR-466 hsa-miR-124-3p hsa-miR-567 hsa-miR-128-3p hsa-miR-377-3p hsa-miR-7-1-3p hsa-miR-8077 hsa-miR-6856-5p hsa-miR-574-5p hsa-miR-93-5p hsa-miR-6873-5p hsa-miR-329-5p hsa-miR-15a-5p hsa-miR-3065-5p hsa-miR-6875-3p hsa-miR-617 hsa-miR-371b-3p hsa-miR-744-5p hsa-miR-203a-5p hsa-miR-503-5p hsa-miR-29b-1-5p hsa-miR-206 hsa-miR-2053 hsa-miR-3612
hsa-miR-5582-3p hsa-miR-1-5p hsa-miR-146b-3p hsa-miR-455-3p hsa-miR-654-5p hsa-miR-4286 hsa-miR-6511a-5p hsa-miR-4427 hsa-miR-19b-3p hsa-miR-27a-5p hsa-miR-146a-5p hsa-miR-4485-5p hsa-miR-675-5p hsa-miR-1304-5p hsa-miR-8069 hsa-miR-4652-3p hsa-miR-4295 hsa-miR-8066 hsa-miR-541-3p hsa-miR-509-5p hsa-miR-324-3p hsa-miR-27a-3p hsa-miR-203b-3p hsa-miR-6868-3p hsa-miR-5189-3p
hsa-miR-4644 hsa-miR-1236-3p hsa-miR-362-3p hsa-miR-4524b-3p hsa-miR-330-5p hsa-miR-1294 hsa-miR-548g-3p hsa-miR-200b-3p hsa-miR-4743-3p hsa-miR-1275 hsa-miR-6794-5p hsa-miR-4465 hsa-miR-4315 hsa-miR-500b-3p hsa-miR-373-3p hsa-miR-4738-3p hsa-miR-5680 hsa-miR-3927-3p hsa-miR-548ay-3p hsa-miR-6800-5p hsa-miR-106a-5p hsa-miR-3136-3p hsa-miR-4530 hsa-miR-151a-3p hsa-miR-4312
hsa-miR-299-5p hsa-miR-491-5p hsa-miR-4328 hsa-miR-296-3p hsa-miR-4734 hsa-miR-215-5p hsa-miR-6738-3p hsa-miR-205-5p hsa-miR-6797-5p hsa-miR-4641 hsa-miR-107 hsa-miR-19b-1-5p hsa-miR-6847-5p hsa-miR-542-5p hsa-miR-4722-5p hsa-miR-520d-5p hsa-miR-3136-5p hsa-miR-6134 hsa-miR-4513 hsa-miR-372-3p hsa-miR-3529-5p hsa-miR-30e-3p hsa-miR-585-3p
